# prenyltransferase activity

Organism: Arabidopsis thaliana
Source: Gene Ontology annotations
Aspect: molecular function
Evidence codes: IBA biological aspect of ancestor; IDA direct assay; IEA electronic annotation

Catalysis of the transfer of a prenyl group from one compound (donor) to another (acceptor).

Genes annotated directly (2):
- GPS1 (geranyl diphosphate synthase 1): enables, IDA PMID:21220764; IEA; IBA
- HPT1 (homogentisate phytyltransferase 1): enables, IDA PMID:11706191; IEA

Genes annotated directly: enables, IEA (16):
AT1G10095 AT2G18620 AT3G14510 AT3G14530 AT3G20160 AT3G29430 AT3G32040 FPS1 FPS2 GGPS1 GGPS2 GGPS3 GGPS4 GGPS6 HST PPT1

Genes annotated directly: enables, IEA; IBA (4):
ABC4, GGR, SPS1, SPS2

Further genes annotated to more specific terms (23):
cPT8 SQS1 REP cPT6 cPT4 PSY RGTA1 G4 ERA1 COX10 cPT5 SQS2 cPT9 AT2G23400 RGTB2 RGTA2 RGTB1 FTA LEW1 CPT AT5G58784 cPT1 PGGT-I

Identifier: GO:0004659
Parent terms: is a transferase activity, transferring alkyl or aryl (other than methyl) groups
Child terms with annotated genes: protein prenyltransferase activity (9); 4-hydroxybenzoate polyprenyltransferase activity (1); protoheme IX farnesyltransferase activity (1); homogentisate prenyltransferase activity (2); chlorophyll synthetase activity (1); 1,4-dihydroxy-2-naphthoate polyprenyltransferase activity (1); 15-cis-phytoene synthase activity (1); squalene synthase [NAD(P)H] activity (3); prenyl diphosphate synthase activity (30)
